Manouvrier syndrome
Homo sapiens, Enrichr library Rare Diseases GeneRIF ARCHS4 Predictions

Set type: genes associated with a disease
Resource: https://www.ncbi.nlm.nih.gov/gene/about-generif

Genes (200):
SMPD4, CYP2S1, VRTN, TIMELESS, CCNA2, ARHGAP11A, CBX2, HNRNPU, CDC6, KIF20A, AURKB, RRM2, LRPPRC, PA2G4, ESPL1, HNRNPA2B1, KIFC1, TICRR, PHB1, TRIM71, HCFC1, PRKDC, RRM1, CCT4, SLC1A5,
NCAPH, SMC4, NCAPG, MCM4, NCAPD2, TEAD2, MELK, SSRP1, DLGAP5, TRAP1, KIF4A, SMARCC1, MCM2, HNRNPF, BUB1B, SEPHS1, MCM5, USP44, WWC2, FEN1, NDC1, POLR3G, SLC5A6, SAE1, TUBB,
SF3B3, MCM3, DHX9, ILF3, JPT2, NONO, XRCC6, WDHD1, NOLC1, CDCA2, CCT5, LARP1, CTPS1, TARS1, NPM1, SPAG5, PLK4, MTHFD1, MYBBP1A, STIP1, RAD51AP1, DTL, SLC7A3, NUP153, FTSJ3,
SPINDOC, RCC1, PSAT1, HNRNPA1, PTBP1, MAD2L1, HNRNPAB, GMNN, ATIC, EXO1, TMPO, E2F1, TSR1, HEATR1, XRCC5, PRMT5, BUB1, RAN, NAA50, PPRC1, IARS1, EIF4G1, PCNA, TEAD4, CCT3,
CDCA5, EPHA1, TPX2, URB2, UNG, ICMT, GCN1, CAD, HJURP, KPNB1, POLA1, CCNF, L1TD1, PARP1, IPO4, PDCD11, IPO7, PDIA6, PYCR1, SYNCRIP, PPM1G, INCENP, NUP205, SLC16A1, TRIM28,
GART, EIF3A, WDR5, KIF23, CDCA7L, UHRF1, XPO5, FANCI, HMGB3, CCT7, PAICS, MYBL2, SERBP1, KDM1A, EIF3C, AHCY, MCM10, GINS1, CHEK1, CHAF1A, PHC1, IMPDH2, ETF1, PLK1, LMNB1,
GINS2, TENT5B, CCNB1, RRP1B, RCC2, SKA3, LMNB2, EIF3B, XPO1, PFAS, IGF2BP1, ECT2, CKAP5, PRPF8, DHX37, CNOT1, ERCC6L, IPO5, NASP, KHSRP, DSCC1, LIN28A, SUPT16H, MCM7, PRC1,
TERF1, KIF2C, FOXM1, ABCE1, NCAPG2, RFC3, CDC25A, CSE1L, ORC1, DDX21, CDC20, HSP90AB1, G3BP1, TOP2A, RFWD3, IGF2BP3, PDIA4, LDHB, ILF2, BIRC5, HSPD1, MDN1, RAD54L, NUP188, CCT6A
